increased circulating alkaline phosphatase level
Rattus norvegicus, Rat Genome Database, Mammalian Phenotype annotations

elevated concentration in the blood of the enzyme which hydrolyzes orthophosphoric monoesters

Identifier: MP:0002968
Synonyms: increased circulating ALP level
Parent terms: is a abnormal circulating alkaline phosphatase level; is a increased circulating enzyme level

Genes whose perturbation gives this phenotype (3):
- P2ry2 (purinergic receptor P2Y2): PMID:19155635
- Gla (galactosidase, alpha): PMID:29979634
- Lamp2 (lysosome associated membrane protein 2): PMID:28124283
